Kainic Acid
Homo sapiens, Harmonizome dataset CTD Gene-Chemical Interactions

A pyrrolidinecarboxylic acid that has formula C10H15NO4. (Chemical Entities of Biological Interest Ontology, CHEBI_31746)

Link: http://ctdbase.org/detail.go?type=chem&acc=D007608
Set type: chemical
Association: gene-chemical associations by manual literature curation
Measurement: association by literature curation

Genes (53):
- CCNE1 (cyclin E1)
- GFAP (glial fibrillary acidic protein)
- PTGS2 (prostaglandin-endoperoxide synthase 2)
- FOS (Fos proto-oncogene, AP-1 transcription factor subunit)
- CCK (cholecystokinin)
- NOS2 (nitric oxide synthase 2)
- KNG1 (kininogen 1)
- SLC8A3 (solute carrier family 8 member A3)
- SOD2 (superoxide dismutase 2)
- UCHL1 (ubiquitin C-terminal hydrolase L1)
- NOS1 (nitric oxide synthase 1)
- GRIA1 (glutamate ionotropic receptor AMPA type subunit 1)
- CTSS (cathepsin S)
- CASP3 (caspase 3)
- LEP (leptin)
- NFE2L2 (NFE2 like bZIP transcription factor 2)
- SPTAN1 (spectrin alpha, non-erythrocytic 1)
- GRIA2 (glutamate ionotropic receptor AMPA type subunit 2)
- BDNF (brain derived neurotrophic factor)
- ADRA1B (adrenoceptor alpha 1B)
- GADD45A (growth arrest and DNA damage inducible alpha)
- ADNP (activity dependent neuroprotector homeobox)
- CDK2 (cyclin dependent kinase 2)
- NRP2 (neuropilin 2)
- PPP1R9B (protein phosphatase 1 regulatory subunit 9B)
- EN2 (engrailed homeobox 2)
- TP53 (tumor protein p53)
- HPCA (hippocalcin)
- TAC1 (tachykinin precursor 1)
- HSPA1A (heat shock protein family A (Hsp70) member 1A)
- IL12A (interleukin 12A)
- IL1B (interleukin 1 beta)
- IL10 (interleukin 10)
- TRHR (thyrotropin releasing hormone receptor)
- NR4A2 (nuclear receptor subfamily 4 group A member 2)
- SLC1A2 (solute carrier family 1 member 2)
- BCL2 (BCL2 apoptosis regulator)
- RBFOX1 (RNA binding fox-1 homolog 1)
- ACO2 (aconitase 2)
- AIFM1 (apoptosis inducing factor mitochondria associated 1)
- TNF (tumor necrosis factor)
- BAX (BCL2 associated X, apoptosis regulator)
- GSK3B (glycogen synthase kinase 3 beta)
- JUN (Jun proto-oncogene, AP-1 transcription factor subunit)
- DRD2 (dopamine receptor D2)
- SLC22A2 (solute carrier family 22 member 2)
- CYCS (cytochrome c, somatic)
- MPDZ (multiple PDZ domain crumbs cell polarity complex component)
- IL6 (interleukin 6)
- NAIP (NLR family apoptosis inhibitory protein)
- SIGMAR1 (sigma receptor chaperone 1)
- SLC6A2 (solute carrier family 6 member 2)
- NPY (neuropeptide Y)
